Organism: Homo sapiens
Source: Enrichr library CCLE Proteomics 2020
Set type: proteins with high abundance in a cell line or tissue by mass spectrometry
Resource: https://portals.broadinstitute.org/ccle

Genes (505):
ECHS1, ZNF407, CIT, UQCC4, DNAH12, CCNC, EVPL, SPPL3, LY6D, UACA, FERRY3, IL10RB, MRFAP1, E2F6, ALAS1, USP37, CCNQ, ATP5MK, SEMA4F, TICRR, PTPMT1, PEX11G, DCAF6, BCKDHB, ELAC2,
PCDH1, CHST7, MTFR1, GJB3, MKI67, ELOVL4, KIF4A, EPHB4, NPLOC4, MRPL37, FBXO28, PPP4R4, RNPC3, PWWP2B, ABCA2, AFAP1L2, TECR, SHMT1, CCDC71, MANEAL, DSCC1, LRR1, ITGB3BP, LRIF1, TADA2A,
SELL, CYP4F12, MIPEP, DTNB, ADGRA3, LRG1, PIK3CG, TSPAN15, CLDND1, AHR, MRPL2, DNAH1, LPCAT2, CLDN4, C1QL1, CTTN, MPND, ZC3H12A, LDLR, IFT38, CHTF18, SUMF2, CLCN2, RPGRIP1L, PHLDB3,
AREL1, FZR1, KIF20A, LDOC1, PTOV1, IGSF3, C19orf47, CLMB, NTRK3, VSIG10, NPM3, CST6, KAT14, STRADA, MARS2, CWC22, ANTKMT, COX7A2, PIGN, CYB561, TRMT2B, VANGL1, BSPRY, SPECC1, NUP214,
DDR1, NECTIN4, PHLDA1, FGFBP1, GJB1, ADIRF, TAF9B, C2orf42, PLEKHA6, MGST1, BICDL1, BNC1, HSPA1A, DBT, TMEM39B, NCOA2, PAQR7, RMND5A, CEP15, KRCC1, SNRPA, PTPN3, MUC16, MEGF6, ANKEF1,
KLHL42, TMEM41A, FAM161A, EFCAB14, CCT3, SLC60A2, ZKSCAN5, BCKDHA, SENP5, GK5, TSHZ3, C3orf52, ITLN2, GRSF1, PDSS2, INIP, PGAP1, ZNF35, TRIM16, CENPQ, KIAA1671, MTG1, CGAS, ADAM15, LENG8,
CDH24, PIEZO2, CAMKV, FZD6, MALSU1, STIM2, CDC25C, PRRX2, TRIM56, COQ4, RAI1, GALNT3, METTL8, PET117, TJP3, ZBTB9, ZBTB7B, LRRN4, SDHAF3, NR2F6, GPR161, GID4, MED9, HERPUD2, LSR,
NUDT19, ILDR2, CLTB, LRP5, GATA3, ZBP1, SEMA4D, HBG1, POLR3D, PPFIA2, CAPRIN2, LY6K, FBXW5, TNFRSF10D, UQCRC1, CCDC97, AKAP6, SCD, GET1, BRIX1, ZNF467, BRCA2, LAD1, DHRS7B, TRIM11,
FRRS1, IGFBP3, MPZL2, PGAP3, GCC1, ITPRID2, C6orf47, TOM1L2, PRR14, PHF19, OGFOD3, C9, PYROXD2, PWWP2A, DSG3, CENPM, CTNND1, SRRM2, MARVELD3, LMLN, RAB27B, BRWD1, COL6A6, SPRR3, KDM3B,
POMT1, PRKG1, YIPF2, GCSH, MBTPS1, ESRP1, LRTM3, SPINT2, NDUFV3, BDH1, NUP62, ZNF536, DNAH3, SREBF1, ZNRF1, KIF20B, PADI3, ZNF593, VWA5B2, TLR7, KLHL20, TMEM11, CDSN, SLC27A3, SCEL,
CDC42BPG, L1RE1, INPP5A, NSD1, SLC25A26, PSME3, RLF, YPEL5, EXPH5, ZMYM5, MIEF2, HTATIP2, ADGRF1, EGR1, TASP1, CYTH3, NIPAL3, WDR55, EMC8, GRPEL1, FEM1B, EYA1, RGPD5, MPRIP, GRHL2,
PMPCB, NEMP2, HPX, PDCD7, KCTD21, FIGNL1, MMGT1, NR2F2, JAKMIP1, NALCN, RANBP9, COX4I1, PGR, KIF14, YEATS2, GAGE7, FBXW4, MRPS2, R3HDM4, MAMDC2, PAXIP1, LMTK3, MBOAT1, RNF19A, IRF6,
MAGEA6, PHLDA2, SLC2A12, TRUB2, HGFAC, SCARA3, TTC19, CLDN6, NAGS, EGFR, ST14, TMX2, PTGES, PRELID1, IP6K1, ANKRD22, QTMAN, NDUFAF8, TRIM41, ORC1, KLHDC3, SPTLC3, RAB25, ZNF561, NDUFB1,
DIABLO, TIMM8A, LRFN3, MT-ND2, DDX46, DGCR6L, INO80D, SMTNL1, MRPS21, LYPD3, ALKBH1, MRRF, PCNX3, SIRT5, KPNA5, CTAG2, CRH, TMEM40, LMO3, TACSTD2, SLC25A28, AGR2, RHOBTB3, MATN3, RPF1,
ZMYM1, ZNF627, HIBCH, MED4, FBXO45, CREBBP, RMI1, TRIT1, HSPD1, RTL6, LRRC8B, TCOF1, PCDHA13, SNCG, ITGB6, ALDH3A2, USP33, PUF60, SPRYD3, HEMK1, TTC14, ADGRE2, ATF6B, SCYL3, REX1BD,
NSUN3, NPC2, TMC1, SIRT7, VAPA, C1orf53, PLK1, DTX2, BAIAP2L1, ARV1, PLEKHA8, EFCAB7, S100A16, TMEM268, PSG3, EPHB3, EPCAM, HSPE1, VAMP8, SPPL2A, CLDN1, MYO1B, GTPBP8, GALNT7, ARHGAP39,
TOE1, CHCHD2, PDP2, GPRIN1, CYP2J2, DSC2, S100A14, PGM5, CCT5, IL37, GDE1, PIK3R6, TSPAN1, CDH1, SH3RF2, ELF3, HIC2, SF3B5, RAB11FIP4, TOP3A, COL17A1, PROM2, SAPCD2, NUMB, PRICKLE2,
KIF4B, COX7B, NPR1, CDH3, RNF8, SPTBN2, HMCN1, REV3L, SPRR1B, MIPOL1, NCBP2, CDC25B, SCO1, PPT1, HSBP1, HSPA6, NHSL3, PLEKHS1, GLA, NVL, ZNF761, TOMM6, ATPAF2, COX7C, ITGB4,
MAGEA10, ZCCHC17, SNAPC4, PPFIA1, FRG1, SLC29A3, SF3B4, SKP1, LEO1, HMOX2, RTKN, SPOUT1, LANCL2, EPB41L4B, NLRP2, SACK1H, ALG14, MFSD6, MAGEA2, SPIDR, TBX3, ADAM28, ZBTB33, ACADM, BFAR,
ZNF644, FNIP1, DGKK, PSG6, MUC20, MYO3B, POLR2D, SLITRK6, ESRP2, AGAP1, VWA1, POLE4, NKTR, CCDC141, RGS20, AKAP4, TMEM184A, JADE2, LSG1, SLC44A3, PRSS22, NENF, GFOD1, JARID2, MSANTD2,
DCDC1, TESK2, STING1, CDC50B, MINDY4

Gene list: KYSE30 OESOPHAGUS TenPx34
